Kinase: STK38 (serine/threonine kinase 38)
Organism: Homo sapiens
Source: KEA3, mentha library
Content: binding partners from mentha

Interacting proteins (53):
- CTDP1 (CTD phosphatase 1)
- RC3H1 (ring finger and CCCH-type domains 1)
- ZBTB1 (zinc finger and BTB domain containing 1)
- CYLD (CYLD lysine 63 deubiquitinase)
- YWHAB (tyrosine 3-monooxygenase/tryptophan 5-monooxygenase activation protein beta)
- CDH1 (cadherin 1)
- HSP90AB1 (heat shock protein 90 alpha family class B member 1)
- SOCS2 (suppressor of cytokine signaling 2)
- H2BC21 (H2B clustered histone 21)
- SKI (SKI proto-oncogene)
- H3C12 (H3 clustered histone 12)
- MTOR (mechanistic target of rapamycin kinase)
- ID2 (inhibitor of DNA binding 2)
- MARVELD2 (MARVEL domain containing 2)
- MYSM1 (Myb like, SWIRM and MPN domains 1)
- CDK19 (cyclin dependent kinase 19)
- H2AC20 (H2A clustered histone 20)
- ISG15 (ISG15 ubiquitin like modifier)
- MAP3K2 (mitogen-activated protein kinase kinase kinase 2)
- MOB2 (MOB kinase activator 2)
- EWSR1 (EWS RNA binding protein 1)
- S100B (S100 calcium binding protein B)
- ARRB2 (arrestin beta 2)
- NPM1 (nucleophosmin 1)
- TCF3 (transcription factor 3)
- GTF2F2 (general transcription factor IIF subunit 2)
- EIF4A3 (eukaryotic translation initiation factor 4A3)
- RICTOR (RPTOR independent companion of MTOR complex 2)
- CDK8 (cyclin dependent kinase 8)
- EHMT2 (euchromatic histone lysine methyltransferase 2)
- AGO3 (argonaute RISC catalytic component 3)
- HERC5 (HECT and RLD domain containing E3 ubiquitin protein ligase 5)
- YWHAZ (tyrosine 3-monooxygenase/tryptophan 5-monooxygenase activation protein zeta)
- NOTCH1 (notch receptor 1)
- CRBN (cereblon)
- GAN (gigaxonin)
- BANP (BTG3 associated nuclear protein)
- SMURF1 (SMAD specific E3 ubiquitin protein ligase 1)
- MAGOH (mago homolog, exon junction complex subunit)
- MPP1 (MAGUK p55 scaffold protein 1)
- GATA3 (GATA binding protein 3)
- VHL (von Hippel-Lindau tumor suppressor)
- GRK5 (G protein-coupled receptor kinase 5)
- STK38 (serine/threonine kinase 38)
- MAPKAP1 (MAPK associated protein 1)
- MOB1B (MOB kinase activator 1B)
- CCNB1 (cyclin B1)
- MAP3K1 (mitogen-activated protein kinase kinase kinase 1)
- ARRB1 (arrestin beta 1)
- MOB1A (MOB kinase activator 1A)
- FBXO6 (F-box protein 6)
- HSP90AA1 (heat shock protein 90 alpha family class A member 1)
- TRIM25 (tripartite motif containing 25)
